Organism: Homo sapiens
Source: Harmonizome dataset CORUM Protein Complexes
Set type: protein complex
Association: protein-protein complex associations from curated complexes
Measurement: association by literature curation

Genes (13):
CENPC, CENPH, CENPK, CENPL, CENPM, CENPN, CENPO, CENPP, CENPQ, CENPS, CENPT, CENPU, ITGB3BP

Set: CENP-A NAC-CAD complex
Link: http://mips.helmholtz-muenchen.de/genre/proj/corum/complexdetails.html?id=1179
